negative regulation of amyloid fibril formation
Bos taurus, Gene Ontology annotations

Any process that stops, prevents or reduces the frequency, rate or extent of amyloid fibril formation.

Identifier: GO:1905907
Synonyms: down regulation of amyloid fibril formation; down-regulation of amyloid fibril formation; downregulation of amyloid fibril formation
Parent terms: is a negative regulation of protein metabolic process; is a negative regulation of supramolecular fiber organization; is a regulation of amyloid fibril formation
Regulates: negatively regulates amyloid fibril formation
Aspect: biological process
Evidence codes: IEA electronic annotation; ISS sequence or structural similarity

Genes annotated directly (2):
- CLU (clusterin): involved in, ISS
- APOE (apolipoprotein E): involved in, IEA; ISS

Genes annotated directly: involved in, IEA (4):
- PFDN2 (prefoldin subunit 2)
- LDLR (low density lipoprotein receptor)
- PFDN6 (prefoldin subunit 6)
- PFDN5 (prefoldin subunit 5)
